Gene set: PMC10022194-12957 2022 2836 MOESM1 ESM.xlsx-down-regulated-Unnamed 5
Species: Homo sapiens
Database: Enrichr library Rummagene signatures
Study: PMC10022194
Set type: gene sets mined from supplementary tables of open-access papers
Resource: https://rummagene.com/

Labelled down (59):
SLC22A6, ABHD17C, PAX2, TMEM52B, VAV3, NDNF, YAP1, PLPP1, SLC44A2, PLPPR1, DSTN, SLC20A2, CRISPLD2, CRIP2, RAB17, SMIM24, CIT, MYO6, ACAD8, SLC60A1, SPRY2, RGL3, DEPTOR, ITGB6, TMEM178A,
PRSS8, DDAH1, WFDC1, GALNT18, AOPEP, MTURN, ADGRF5, TCIM, KIF12, BEX4, TNC, MST1L, TMEM50B, FYB2, MT1X, ATP1B3, ST3GAL6, SERPINI1, MT2A, BCR, ACAA1, NOSTRIN, SLIT2, TLE2, PTN,
NPR3, MST1, ETS2, CRYAA, KLF2, SPINT1, MTARC2, FAM241A, SOWAHC
